Set: SF3A2
Species: Homo sapiens
Database: Enrichr library Enrichr Submissions TF-Gene Coocurrence
Set type: genes that most often occur with a transcription factor in gene lists submitted by users
Resource: http://amp.pharm.mssm.edu/Enrichr

Genes (299):
DDR2 RPS18 LMNA RACK1 DDX54 GAPDH HNRNPF RPL14 SNRNP200 HSP90AB1 KHSRP LSM7 PCBP1 RPL19 HSPA5 RPL18 RPS5 SLC7A5 RUVBL2 DOT1L RPL4 SRCAP PXDN SRM SNRPA
LSM2 SRSF1 SNRPF PRRC2A MCM3 RPL18A HSPD1 RPS14 RPS3 RPL3 AARS1 MCM5 MRPS7 EIF6 SRSF7 NUCLEOLIN NCOR2 EGR1 HGS H2AX DDX5 EIF3G WDR18 HNRNPA1 KPNB1
PRKCSH NAPSA CALR POLR1G DAZAP1 RBM14 DDX21 MCM6 FARSA RPS19 RALY GPI SNRPB CCT4 CCT7 H1-10 MYH9 SNRPD3 PHB2 RANBP1 JUND CAD RPLP2 HNRNPU PGD
ZYX BAG6 RPL8 VIM PPP2R1A RPS9 IMPDH2 LRIG1 DHX9 FLNA RPL36 PITRM1 ATP6V0C SCAF1 MCM2 FSCN1 FBL DNPEP EEF1D CCT2 FAU LSM4 VARS1 RPSA SF1
HNRNPM KHDRBS1 CPSF1 SF3A1 THOP1 ADRM1 HOOK1 STIP1 RPS13 REXO1 CNOT3 EIF4G1 PSMC5 YARS1 RPS28 DNMT1 PUF60 RUVBL1 SNRPD2 MIF PSMC3 U2AF1 NOP56 RPS16 RNF126
EPN1 SART1 RANGAP1 DHX15 SF3B3 ITM2C RPLP1 MRPS12 PRMT1 TRAF3 HSPA8 GPS1 RPLP0 BANF1 PARP1 CARM1 CIRBP ENO1 HSP90AA1 HCFC1 RNPS1 POLR2L XAB2 CCT3 HNRNPA2B1
BHLHE40 RAVER1 PCBP2 HSPA9 NPM1 GTPBP4 TOMM40 SRRM2 ARHGDIA TCF3 ACTB ALYREF HNRNPD GPX4 RPL7A MYBBP1A TRIM28 RPL5 ACTN4 FKBP8 LMNB2 PKM HOOK2 ACTG1 EIF4A1
SGTA EIF3D RPS11 FEN1 PCNA SF3B1 U2AF2 SRSF2 FASN EIF3B NOP53 PSMA7 UBE2I TOP2A TBL3 DDOST SF3B5 PABPN1 DKC1 PELP1 NONO PA2G4 PKN1 SRRM1 HMGB2
NOC4L MCM7 TUBB4B PRPF19 PTBP1 RPL11 SRRT EEF1A1 RPL35 LONP1 SF3B2 NOP2 EFTUD2 UBA52 MRPL41 HMGA1 FUS EEF2 RPL28 YBX1 HNRNPL CDC37 SNRPD1 ACTN1 LGALS1
DDX39A EIF5A CFL1 POLD1 SF3A3 PSMD3 SNRNP70 MBD3 ATP5F1D RAN NOL6 RPL31 MYC SFPQ POLR2E PHGDH RPS6 EWSR1 EPRS1 RPS15 SSRP1 POLR2A BSG PLEC MED16
RPS21 PABPC1 SNU13 ILF3 TUBB NUDC BOP1 APRT SMARCA4 SNRPA1 HNRNPK RPL27 NCOA3 HNRNPUL1 SF3B4 EIF3A SAFB ALDOA RPL13A NDUFS7 HNRNPH1 PLK1 EIF4A3 CHERP NR5A1
RPL12 UBE2S MLF2 RPL27A VCP PRPF8 PFN1 CDT1 SHMT2 HNRNPAB SRSF3 PRPF31 UBTF TIMM13 POLR1B HSPB1 NCLN AURKB RPL13 UPF1 RPL10A LMNB1 ATXN2L RPS2
